Organism: Homo sapiens
Source: Orphanet rare diseases and associated genes

Associated genes (1):
- HOXD13 (homeobox D13): disease-causing germline mutation(s), PMID:24789103

Disease: Zygodactyly type 3
Identifier: ORPHA:295191
Parent terms: is a Syndactyly type 1
